Organism: Drosophila melanogaster
Source: FlyEnrichr library GO Biological Process GeneRIF Predicted zscore
Set type: genes predicted for the term from their co-expression with genes already linked to it

Genes (83):
- AGO2 (Argonaute 2)
- Akt (Akt kinase)
- ana1 (anastral spindle 1)
- aop (anterior open)
- Apc (APC-like)
- bel (belle)
- blanks (blanks)
- Bruce (BIR repeat containing ubiquitin-conjugating enzyme)
- Bub1 (Bub1 kinase)
- C3G (C3G guanyl-nucleotide exchange factor)
- clu (clueless)
- cmet (CENP-meta)
- cnk (connector enhancer of ksr)
- cnn (centrosomin)
- Dark (Death-associated APAF1-related killer)
- Dcr-1 (Dicer-1)
- E2f1 (E2F transcription factor 1)
- emb (embargoed)
- ena (enabled)
- ens (ensconsin)
- fs(1)Yb (female sterile (1) Yb)
- garz (gartenzwerg)
- Ge-1 (Ge-1)
- Hipk (Homeodomain interacting protein kinase)
- hyd (hyperplastic discs)
- InR (Insulin-like receptor)
- Iswi (Imitation SWI)
- kibra (kibra)
- Klp10A (Kinesin-like protein at 10A)
- kto (kohtalo)
- kuz (kuzbanian)
- l(3)mbt (lethal (3) malignant brain tumor)
- larp (La related protein)
- Lasp (lasp)
- loco (locomotion defects)
- Map205 (Microtubule-associated protein 205)
- mei-41 (meiotic 41)
- mld (molting defective)
- Moe (Moesin)
- mop (myopic)
- msps (mini spindles)
- Nup98-96 (Nucleoporin 98-96kD)
- Pak3 (Pak3)
- PAPLA1 (Phosphatidic Acid Phospholipase A1)
- Patronin (patronin)
- pcm (pacman)
- pds5 (precocious dissociation of sisters 5)
- PDZ-GEF (PDZ domain-containing guanine nucleotide exchange factor)
- Pi3K68D (Phosphatidylinositol 3-kinase 68D)
- Pi3K92E (Phosphatidylinositol 3-kinase 92E)
- pnt (pointed)
- poe (purity of essence)
- pps (protein partner of snf)
- Prosap (prosap)
- RhoGAP18B (Rho GTPase activating protein at 18B)
- RhoGEF2 (Rho guanine nucleotide exchange factor 2)
- Rip11 (Rab11 interacting protein)
- robo1 (roundabout 1)
- Rok (Rho kinase)
- RtGEF (Rho-type guanine nucleotide exchange factor)
- scny (scrawny)
- scra (scraps)
- shn (schnurri)
- SMC1 (Structural maintenance of chromosomes 1)
- Smurf (SMAD specific E3 ubiquitin protein ligase)
- Sos (Son of sevenless)
- Spc105R (Spc105-related)
- spi (spitz)
- Src42A (Src oncogene at 42A)
- step (steppke)
- Strip (Striatin interacting protein)
- Sym (Symplekin)
- tacc (transforming acidic coiled-coil protein)
- tefu (telomere fusion)
- TER94 (Transitional endoplasmic reticulum 94)
- Trf2 (TATA box binding protein-related factor 2)
- trr (trithorax-related)
- Ube3a (Ubiquitin protein ligase E3A)
- Vang (Van Gogh)
- Vrp1 (Verprolin 1)
- yata (yata)
- YME1L (YME1 like ATPase)
- zfh1 (Zn finger homeodomain 1)

Gene set: germline ring canal formation (GO:0030725)
